Cell type: Cardiovascular cell, Fetal liver
Species: Mus musculus
Database: CellMarker 2.0
Papers: Comparative analysis of cell lineage differentiation during hepatogenesis in humans and mice at the single-cell transcriptome level. Cell research 2020 (PMID 32690901)
Tissue: Fetal liver
Condition: normal

Marker genes (1):
- Itgb4 (integrin beta 4): experiment (PMID 32690901)
